# CID 1245272

Organism: Homo sapiens
Source: DGIdb

Targets (11):
- HSD17B10 (hydroxysteroid 17-beta dehydrogenase 10): DTC
- IDH1 (isocitrate dehydrogenase (NADP(+)) 1): DTC
- NFKB1 (nuclear factor kappa B subunit 1): DTC
- NFKB2 (nuclear factor kappa B subunit 2): DTC
- NPC1 (NPC intracellular cholesterol transporter 1): DTC
- PKM (pyruvate kinase M1/2): DTC
- RAB9A (RAB9A, member RAS oncogene family): DTC
- RELA (RELA proto-oncogene, NF-kB subunit): DTC
- SMN1 (survival of motor neuron 1, telomeric): DTC
- SMN2 (survival of motor neuron 2, centromeric): DTC
- TP53 (tumor protein p53): DTC
